heme oxidation
Rattus norvegicus, Gene Ontology annotations

The chemical reactions and pathways resulting in the loss of electrons from one or more atoms in heme.

Identifier: GO:0006788
Synonyms: haem oxidation
Parent terms: is a heme metabolic process; part of porphyrin-containing compound catabolic process
Aspect: biological process
Evidence codes: IBA biological aspect of ancestor; IEA electronic annotation; ISO sequence orthology; TAS traceable author statement

Genes annotated directly (2):
- Hmox1 (heme oxygenase 1): involved in, IEA; IBA; ISO
- Hmox2 (heme oxygenase 2): involved in, TAS PMID:12114211; IEA; IBA
